Organism: Bos taurus
Source: Gene Ontology annotations
Aspect: biological process
Evidence codes: IEA electronic annotation

Genes annotated directly (2):
- KAT2B (lysine acetyltransferase 2B): involved in, IEA
- KAT5 (lysine acetyltransferase 5): involved in, IEA

Further genes annotated to more specific terms (1):
- AURKB (aurora kinase B)

GO term: positive regulation of attachment of mitotic spindle microtubules to kinetochore
Any process that activates or increases the frequency, rate or extent of attachment of spindle microtubules to kinetochore involved in mitotic sister chromatid segregation.
Identifier: GO:1902425
Synonyms: positive regulation of attachment of spindle microtubules to kinetochore involved in mitosis; positive regulation of attachment of spindle microtubules to kinetochore involved in mitotic sister chromatid segregation; positive regulation of attachment of spindle microtubules to mitotic chromosome; up regulation of attachment of spindle microtubules to kinetochore involved in mitosis; up regulation of attachment of spindle microtubules to kinetochore involved in mitotic sister chromatid segregation; up regulation of attachment of spindle microtubules to mitotic chromosome
Parent terms: is a positive regulation of attachment of spindle microtubules to kinetochore; is a regulation of attachment of mitotic spindle microtubules to kinetochore
Regulates: positively regulates attachment of mitotic spindle microtubules to kinetochore
Child terms with annotated genes: positive regulation of lateral attachment of mitotic spindle microtubules to kinetochore (1)
